Disease: Oestrogen receptor positive breast cancer
Species: Homo sapiens
Database: DisGeNET, all sources
UMLS: C2938924
Class: Neoplastic Process

Score 0.1 to 0.3 (20):
FGFR2, AR, CCND1, CBFB, CDK4, CYP19A1, ERBB2, ESR1, FOXA1, PGR, PIK3CA, PIK3CB, PIK3CD, PIK3CG, SLC19A1, TP53, PITPNB, SFMBT2, COL18A1, LINC02521

Score below 0.1, mostly text-mined (490):
AKT1, CYP2D6, IGF1, BCL2, BRCA1, EGFR, NCOA3, BRCA2, MTOR, FOXM1, GPER1, HOXB13, ANIB1, ERBB4, ESR2, GLI1, HIF1A, IL6, CXCL8, MUC1, MAPK3, PRL, RET, STAT3, NAT1,
AREG, CD44, CDH1, EZH2, FGF7, GATA3, HSF1, IRS1, LEP, MAP3K11, SOX2, STAT5B, TFF3, SPHK1, APOBEC3B, RAB31, IL17RB, MIR206, HOTAIR, ACTB, ZFHX3, BAG1, BMI1, BMP6, KLF5,
RUNX1, CDK1, CDK3, CETP, CTSD, CYP1B1, EIF4E, EPHB2, ERBB3, FES, FGFR1, GABPA, NR3C1, GSTP1, HSP90AA1, HSP90AB1, IFNA1, IFNA13, IGF1R, CCN1, MAPT, MYB, MYC, NFE2L2, NOS2,
TNFRSF11B, OSM, PCNA, PDE4D, PKM, PPARG, MAPK1, MAP2K1, PTEN, RAB27B, RNU1-4, S100A7, CCL2, CXCL12, SLC5A5, SRC, STAT1, STAT5A, AURKA, TGFBR2, TOP2A, UGT2B15, VEGFA, XBP1, ZNF217,
FOSL1, TAM, AXIN1, RIPK1, CCN5, NHERF1, TADA3, AGR2, KDM5B, NUS1P3, CHEK2, WBP2, SPDEF, PELP1, PDCD4, RPS6KA6, CIP2A, KMT2C, MASTL, NUS1, MIR125A, MIR148A, MIR21, MIR500A, UCA1,
PARP1, JAG1, NR0B1, ALDH1A1, ALX3, ANGPT2, APEX1, APP, APRT, AQP3, ARSA, STS, ASAH1, ASPH, ATM, BARD1, BAX, BCL6, BMP7, BTF3P11, PTTG1IP, CA9, CALM2, RUNX3, CD36,
CD40, CDC20, CDK7, CDK8, CDK9, CDKN2A, CENPA, CHKA, CHUK, COL1A1, COL11A2, COMT, CPA1, CREBBP, CRH, CRHR1, CRHR2, CRY2, CTNNB1, CYC1, CYP1A1, CYP2B6, CYP2C19, CYP3A4, CYP17A1,
DAB2, AKR1C1, DLX4, DNASE1, DYNC1H1, DUSP7, E2F1, E2F2, E2F3, ECT2, EGF, EIF4A1, EIF4B, EPRS1, EREG, ESRRB, ESRRG, ETS1, F9, PTK2B, FASN, FGF1, FGF2, FGF10, FOXC1,
FLOT2, CENPI, NR5A2, FYN, GARS1, GDNF, GFRA1, GHR, GHRH, GJA1, GLB1, GLI2, GLS, GRB2, GRN, GRM1, GRPR, GSN, HDAC2, HOXB@, HOXB3, HOXB5, AGFG1, PRMT2, HSD17B1,
HSPA5, IFNB1, IGF2R, IGFBP4, IGFBP5, IKBKB, IL10, IDO1, ISG20, CD82, KDR, KRAS, KRT5, LHCGR, LOX, LUM, LYN, EPCAM, MARCKS, SMAD1, SMAD2, MAOA, MDM2, MDM4, MAP3K1,
MEN1, MGP, MKI67, MMP1, MNAT1, MSN, MT1L, NF2, NFKB1, NHS, NNAT, NOTCH3, YBX1, P2RX5, PCSK6, PRDX1, PAK1, PRKN, PDGFRB, PDHA2, PDK1, PHB1, SEPTIN4, POLD1, PON1,
PRCP, TAS2R38, PTCH1, PTK6, PTPN1, PTPN14, PXN, RAD51, PLAAT4, RBBP8, RBP2, OPN1LW, RPS6KA1, RPS6KA3, SCD, SDCBP, SET, SFRP1, SRSF6, SHBG, SHOX2, SIAH2, ST3GAL1, SIPA1, SLC20A1,
SNAI2, SP1, STAR, SULT1E1, TARBP2, TCF7L2, ZEB1, TFAM, TGFB1, TK1, TMPO, TNF, TRPM2, TSC1, TSC2, TWIST1, TXNRD1, UBE2I, UGT2B17, VRK1, WNT1, WNT5A, WNT7A, TRIM25, BTG2,
DEK, CCDC6, TNFSF11, STC2, AOC3, NCOA1, EIF3F, BECN1, PEA15, TNFSF10, TNFRSF11A, TNFRSF10B, INPP4B, PER3, ARHGEF7, CCNE2, PTTG1, TRIP10, GSTO1, MAP4K4, RASAL2, KIF23, ADAMTS2, CLOCK, NCOR2,
IKBKE, DCAF1, SETD1A, SGSM2, NR2E3, HDAC6, HDAC5, DPP3, PPIF, TRIM28, BCAS2, CITED2, DLC1, PIAS3, YAP1, SEMA4D, DDX17, LAMTOR5, SLU7, TXNIP, RAI2, HPSE, MRPS30, RIPK3, ADRM1,
WWP1, ADAM29, ERLIN2, PADI2, SLC6A14, DCTN3, CHP1, SLCO2B1, PHB2, PHLDA1, ZNF365, DKK1, ZNF423, ANKLE2, JMJD6, WWC1, WDR7, SIRT4, SIRT1, RBFOX2, SMUG1, RIGI, TRIM29, SGK3, HSPB8,
AGO2, TOX3, TMEM14A, RGCC, G0S2, SNHG32, FOXP3, SOST, ASCC1, HSD17B7, CXXC5, GDE1, PRKAG3, TLR9, ESRP1, OCIAD1, EPN3, ANO1, RBM38, PAG1, EMSY, PCBP4, KIF17, LGR6, GAS5,
HEATR6, FKBPL, ROBO3, FTO, MUL1, E2F8, GGNBP2, CCDC170, SHARPIN, KIF18A, YPEL3, RPAIN, ADO, UBASH3B, CRB3, DNER, ORAI3, MSI2, SLCO6A1, PPARGC1B, E2F7, SRARP, CBLL2, CYP4Z2P, RNF168,
ZNF366, CYP4Z1, ZBTB12, FBXL22, STING1, GSTK1, MALAT1, BCAR4, MIR10A, MIR10B, MIR126, MIR142, MIR152, MIR155, MIR15A, MIR191, MIR196A1, MIR200C, MIR203A, MIR221, MIR23A, MIR26A1, MIR26B, MIR29A, MIR29B1,
MIR29B2, MIR34B, MIAT, MIR375, MIR449A, MIR410, MIR873, CD24, MIR1266, MIR1290, MIR1260B, COMMD3-BMI1, LINC02210-CRHR1, LOC107987479, H3P40
